beta-catenin independent WNT signaling
Homo sapiens, Harmonizome dataset Reactome Pathways 2014

Link: http://www.reactome.org/PathwayBrowser/#/R-HSA-3858494
Set type: pathway

Genes (144):
- AGO1 (argonaute RISC component 1)
- AGO2 (argonaute RISC catalytic component 2)
- AGO3 (argonaute RISC catalytic component 3)
- AGO4 (argonaute RISC component 4)
- AP2A1 (adaptor related protein complex 2 subunit alpha 1)
- AP2A2 (adaptor related protein complex 2 subunit alpha 2)
- AP2B1 (adaptor related protein complex 2 subunit beta 1)
- AP2M1 (adaptor related protein complex 2 subunit mu 1)
- AP2S1 (adaptor related protein complex 2 subunit sigma 1)
- ARRB2 (arrestin beta 2)
- AXIN2 (axin 2)
- CALM1 (calmodulin 1)
- CAMK2A (calcium/calmodulin dependent protein kinase II alpha)
- CLTA (clathrin light chain A)
- CLTB (clathrin light chain B)
- CLTC (clathrin heavy chain)
- CTNNB1 (catenin beta 1)
- DAAM1 (dishevelled associated activator of morphogenesis 1)
- DVL1 (dishevelled segment polarity protein 1)
- DVL2 (dishevelled segment polarity protein 2)
- DVL3 (dishevelled segment polarity protein 3)
- FZD1 (frizzled class receptor 1)
- FZD2 (frizzled class receptor 2)
- FZD3 (frizzled class receptor 3)
- FZD4 (frizzled class receptor 4)
- FZD5 (frizzled class receptor 5)
- FZD6 (frizzled class receptor 6)
- FZD7 (frizzled class receptor 7)
- FZD8 (frizzled class receptor 8)
- GNAO1 (G protein subunit alpha o1)
- GNAT2 (G protein subunit alpha transducin 2)
- GNB1 (G protein subunit beta 1)
- GNB2 (G protein subunit beta 2)
- GNB3 (G protein subunit beta 3)
- GNB4 (G protein subunit beta 4)
- GNB5 (G protein subunit beta 5)
- GNG10 (G protein subunit gamma 10)
- GNG11 (G protein subunit gamma 11)
- GNG12 (G protein subunit gamma 12)
- GNG13 (G protein subunit gamma 13)
- GNG2 (G protein subunit gamma 2)
- GNG3 (G protein subunit gamma 3)
- GNG4 (G protein subunit gamma 4)
- GNG5 (G protein subunit gamma 5)
- GNG7 (G protein subunit gamma 7)
- GNG8 (G protein subunit gamma 8)
- GNGT1 (G protein subunit gamma transducin 1)
- GNGT2 (G protein subunit gamma transducin 2)
- ITPR1 (inositol 1,4,5-trisphosphate receptor type 1)
- ITPR2 (inositol 1,4,5-trisphosphate receptor type 2)
- ITPR3 (inositol 1,4,5-trisphosphate receptor type 3)
- LEF1 (lymphoid enhancer binding factor 1)
- MAP3K7 (mitogen-activated protein kinase kinase kinase 7)
- MIR92B (microRNA 92b)
- MOV10 (Mov10 RNA helicase)
- NFATC1 (nuclear factor of activated T cells 1)
- NLK (nemo like kinase)
- PARD6A (par-6 family cell polarity regulator alpha)
- PDE6A (phosphodiesterase 6A)
- PDE6B (phosphodiesterase 6B)
- PDE6G (phosphodiesterase 6G)
- PFN1 (profilin 1)
- PLCB1 (phospholipase C beta 1)
- PLCB2 (phospholipase C beta 2)
- PLCB3 (phospholipase C beta 3)
- PPP3CA (protein phosphatase 3 catalytic subunit alpha)
- PPP3CB (protein phosphatase 3 catalytic subunit beta)
- PPP3R1 (protein phosphatase 3 regulatory subunit B, alpha)
- PRICKLE1 (prickle planar cell polarity protein 1)
- PRKCA (protein kinase C alpha)
- PRKCB (protein kinase C beta)
- PRKCG (protein kinase C gamma)
- PRKG1 (protein kinase cGMP-dependent 1)
- PRKG2 (protein kinase cGMP-dependent 2)
- PSMA1 (proteasome 20S subunit alpha 1)
- PSMA2 (proteasome 20S subunit alpha 2)
- PSMA3 (proteasome 20S subunit alpha 3)
- PSMA4 (proteasome 20S subunit alpha 4)
- PSMA5 (proteasome 20S subunit alpha 5)
- PSMA6 (proteasome 20S subunit alpha 6)
- PSMA7 (proteasome 20S subunit alpha 7)
- PSMA8 (proteasome 20S subunit alpha 8)
- PSMB1 (proteasome 20S subunit beta 1)
- PSMB10 (proteasome 20S subunit beta 10)
- PSMB11 (proteasome subunit beta 11)
- PSMB2 (proteasome 20S subunit beta 2)
- PSMB3 (proteasome 20S subunit beta 3)
- PSMB4 (proteasome 20S subunit beta 4)
- PSMB5 (proteasome 20S subunit beta 5)
- PSMB6 (proteasome 20S subunit beta 6)
- PSMB7 (proteasome 20S subunit beta 7)
- PSMB8 (proteasome 20S subunit beta 8)
- PSMB9 (proteasome 20S subunit beta 9)
- PSMC1 (proteasome 26S subunit, ATPase 1)
- PSMC2 (proteasome 26S subunit, ATPase 2)
- PSMC3 (proteasome 26S subunit, ATPase 3)
- PSMC4 (proteasome 26S subunit, ATPase 4)
- PSMC5 (proteasome 26S subunit, ATPase 5)
- PSMC6 (proteasome 26S subunit, ATPase 6)
- PSMD1 (proteasome 26S subunit, non-ATPase 1)
- PSMD10 (proteasome 26S subunit, non-ATPase 10)
- PSMD11 (proteasome 26S subunit, non-ATPase 11)
- PSMD12 (proteasome 26S subunit, non-ATPase 12)
- PSMD13 (proteasome 26S subunit, non-ATPase 13)
- PSMD14 (proteasome 26S subunit, non-ATPase 14)
- PSMD2 (proteasome 26S subunit ubiquitin receptor, non-ATPase 2)
- PSMD3 (proteasome 26S subunit, non-ATPase 3)
- PSMD4 (proteasome 26S subunit ubiquitin receptor, non-ATPase 4)
- PSMD5 (proteasome 26S subunit, non-ATPase 5)
- PSMD6 (proteasome 26S subunit, non-ATPase 6)
- PSMD7 (proteasome 26S subunit, non-ATPase 7)
- PSMD8 (proteasome 26S subunit, non-ATPase 8)
- PSMD9 (proteasome 26S subunit, non-ATPase 9)
- PSME1 (proteasome activator subunit 1)
- PSME2 (proteasome activator subunit 2)
- PSME3 (proteasome activator subunit 3)
- PSME4 (proteasome activator subunit 4)
- PSMF1 (proteasome inhibitor subunit 1)
- RAC1 (Rac family small GTPase 1)
- RAC2 (Rac family small GTPase 2)
- RAC3 (Rac family small GTPase 3)
- RHOA (ras homolog family member A)
- ROR1 (ROR family WNT receptor 1)
- ROR2 (ROR family WNT receptor 2)
- RPS27A (ribosomal protein S27a)
- RYK (receptor like tyrosine kinase)
- SCRIB (scribble planar cell polarity protein)
- SMURF1 (SMAD specific E3 ubiquitin protein ligase 1)
- SMURF2 (SMAD specific E3 ubiquitin protein ligase 2)
- TCF7 (transcription factor 7)
- TCF7L1 (transcription factor 7 like 1)
- TCF7L2 (transcription factor 7 like 2)
- TNRC6A (trinucleotide repeat containing adaptor 6A)
- TNRC6B (trinucleotide repeat containing adaptor 6B)
- TNRC6C (trinucleotide repeat containing adaptor 6C)
- UBA52 (ubiquitin A-52 residue ribosomal protein fusion product 1)
- UBB (ubiquitin B)
- UBC (ubiquitin C)
- VANGL2 (VANGL planar cell polarity protein 2)
- WNT1 (Wnt family member 1)
- WNT11 (Wnt family member 11)
- WNT4 (Wnt family member 4)
- WNT5A (Wnt family member 5A)
- WNT5B (Wnt family member 5B)
